# GOBP_PRODUCTION_OF_MOLECULAR_MEDIATOR_INVOLVED_IN_INFLAMMATORY_RESPONSE

Organism: Mus musculus
Source: MSigDB 2026.2.Mm, GO biological process

production of molecular mediator involved in inflammatory response

Members (117):
Abcd1, Abcd2, Adam17, Adcy7, Adora3, Alox5, Alox5ap, Ankrd42, Apod, Appl1, Appl2, Bap1, Btk, Camp, Card9, Ccl7, Ccr1, Ccr1l1, Cd300a, Cd6, Cd83, Chia1, Chid1, Chil3, Chil4,
Chil5, Chil6, Chrna7, Clec7a, Cuedc2, Dusp10, Ephb2, Ephx2, Extl3, Ezh2, F2, Fads2, Fcer1g, Gbp5, Gpsm3, Grn, Hif1a, Hmox1, Ighe, Ikbkb, Il17a, Il17b, Il17c, Il17d, Il17f,
Il17ra, Il17rb, Il17rc, Il17re, Il1r2, Il33, Il4ra, Il6, Ins1, Ins2, Jak2, Kpna6, Lbp, Lep, Lipa, Lyn, Macir, Map3k7, Mapk14, Mapk9, Mefv, Mir324, Myd88, Ncf1, Nfkb1,
Nfkbia, Nlrc3, Nod2, Nos2, P2rx1, Pbxip1, Pdcd4, Per1, Pla2g10, Pla2g3, Ppara, Prdx2, Prkca, Ptpn6, Pycard, Rab44, Reg3a, Rela, Rps19, S100a9, Serpine1, Sirpa, Slamf8, Slc18a2, Slc7a2,
Snap23, Snx4, Spink7, Stat3, Syk, Tarm1, Ticam1, Tlr3, Tlr4, Tlr6, Tnf, Trem2, Vamp8, Xbp1, Ywhaz, Zc3h12a, Zfp36

Exact source: GO:0002532
